Disease: Atrial Flutter
Species: Homo sapiens
Database: DisGeNET, all sources
UMLS: C0004239
Class: Pathologic Function

Score 0.1 to 0.3 (13):
- ACADL (acyl-CoA dehydrogenase long chain)
- CLIC2 (CLIC family member 2)
- GATA4 (GATA binding protein 4)
- GATA6 (GATA binding protein 6)
- LMNA (lamin A/C)
- SCN5A (sodium voltage-gated channel alpha subunit 5)
- NR2F2 (nuclear receptor subfamily 2 group F member 2)
- TTN (titin)
- NUP155 (nucleoporin 155)
- TNNI3K (TNNI3 interacting kinase)
- SCN3B (sodium voltage-gated channel beta subunit 3)
- CRELD1 (CRELD disulfide isomerase 1)
- TTN-AS1 (TTN antisense RNA 1)
